Organism: Homo sapiens
Source: miEAA, GO Annotations indirect mature

microRNAs (537):
hsa-let-7d-5p, hsa-miR-298, hsa-miR-449a, hsa-miR-2113, hsa-miR-5680, hsa-miR-4280, hsa-miR-153-3p, hsa-miR-3618, hsa-miR-1229-5p, hsa-miR-5089-5p, hsa-miR-128-3p, hsa-miR-492, hsa-miR-20a-3p, hsa-miR-5581-5p, hsa-miR-6856-5p, hsa-miR-4795-5p, hsa-miR-548m, hsa-miR-4656, hsa-miR-1468-3p, hsa-miR-665, hsa-miR-6838-5p, hsa-miR-33b-5p, hsa-miR-130b-5p, hsa-miR-4327, hsa-miR-494-3p,
hsa-miR-548p, hsa-miR-4786-5p, hsa-miR-125a-5p, hsa-miR-6511a-3p, hsa-miR-8089, hsa-miR-211-5p, hsa-miR-140-3p, hsa-miR-503-5p, hsa-miR-4481, hsa-miR-4704-3p, hsa-miR-103a-3p, hsa-miR-1304-5p, hsa-miR-4794, hsa-miR-125b-5p, hsa-miR-6799-5p, hsa-miR-9-5p, hsa-miR-3619-5p, hsa-miR-196b-5p, hsa-miR-126-3p, hsa-miR-4689, hsa-miR-4440, hsa-miR-192-5p, hsa-miR-16-5p, hsa-miR-363-5p, hsa-miR-99a-5p,
hsa-miR-1294, hsa-miR-30c-1-3p, hsa-miR-1321, hsa-miR-6499-3p, hsa-miR-603, hsa-miR-34a-5p, hsa-miR-4775, hsa-miR-18a-3p, hsa-miR-6758-5p, hsa-miR-219b-3p, hsa-miR-940, hsa-miR-4768-3p, hsa-miR-6832-3p, hsa-miR-6892-5p, hsa-miR-483-3p, hsa-miR-429, hsa-miR-296-5p, hsa-miR-8485, hsa-miR-30b-5p, hsa-miR-451a, hsa-miR-6741-5p, hsa-miR-2392, hsa-miR-425-5p, hsa-miR-3132, hsa-miR-376a-3p,
hsa-miR-1270, hsa-miR-195-5p, hsa-miR-505-5p, hsa-miR-653-3p, hsa-miR-877-5p, hsa-miR-3679-5p, hsa-miR-5006-3p, hsa-miR-4739, hsa-miR-5590-3p, hsa-let-7b-5p, hsa-miR-7-5p, hsa-miR-6851-5p, hsa-miR-548l, hsa-miR-19b-2-5p, hsa-miR-6769a-3p, hsa-miR-21-5p, hsa-miR-93-5p, hsa-miR-655-5p, hsa-miR-6771-5p, hsa-miR-4701-3p, hsa-miR-595, hsa-miR-142-5p, hsa-miR-4455, hsa-miR-30a-5p, hsa-miR-3152-5p,
hsa-miR-6735-3p, hsa-miR-518a-5p, hsa-miR-4272, hsa-miR-3945, hsa-miR-7155-5p, hsa-miR-4427, hsa-miR-190b-5p, hsa-miR-552-3p, hsa-miR-4694-3p, hsa-miR-3921, hsa-miR-4530, hsa-miR-190a-3p, hsa-miR-8057, hsa-miR-4700-5p, hsa-miR-3194-3p, hsa-miR-34c-5p, hsa-miR-301a-3p, hsa-miR-106a-5p, hsa-miR-570-3p, hsa-miR-4484, hsa-miR-4257, hsa-miR-637, hsa-miR-6769a-5p, hsa-miR-1293, hsa-miR-302b-3p,
hsa-miR-607, hsa-miR-4303, hsa-miR-4422, hsa-miR-1297, hsa-miR-26a-5p, hsa-miR-5186, hsa-miR-27b-5p, hsa-miR-527, hsa-miR-29a-3p, hsa-miR-5691, hsa-miR-149-5p, hsa-miR-30e-5p, hsa-miR-4668-5p, hsa-miR-183-5p, hsa-miR-6876-5p, hsa-miR-548ar-3p, hsa-miR-615-3p, hsa-miR-3121-3p, hsa-miR-3907, hsa-miR-2278, hsa-miR-1227-3p, hsa-miR-206, hsa-miR-485-3p, hsa-miR-6730-5p, hsa-miR-19b-1-5p,
hsa-miR-455-5p, hsa-let-7i-5p, hsa-miR-4774-3p, hsa-miR-8076, hsa-miR-512-3p, hsa-miR-623, hsa-miR-1295b-3p, hsa-miR-4251, hsa-miR-4458, hsa-miR-6840-3p, hsa-miR-651-5p, hsa-miR-4793-5p, hsa-miR-376b-3p, hsa-let-7g-5p, hsa-miR-6752-5p, hsa-miR-25-5p, hsa-miR-1915-3p, hsa-miR-424-5p, hsa-miR-6511b-3p, hsa-miR-95-5p, hsa-miR-155-5p, hsa-miR-3929, hsa-miR-136-5p, hsa-miR-766-3p, hsa-miR-21-3p,
hsa-miR-4262, hsa-miR-4714-3p, hsa-miR-8055, hsa-miR-890, hsa-miR-6772-5p, hsa-miR-4325, hsa-miR-4483, hsa-miR-495-3p, hsa-miR-6501-5p, hsa-miR-520b-3p, hsa-miR-5571-5p, hsa-miR-6508-5p, hsa-miR-26b-5p, hsa-miR-181c-5p, hsa-miR-4735-5p, hsa-miR-8066, hsa-miR-4512, hsa-miR-598-3p, hsa-miR-4297, hsa-miR-6165, hsa-miR-301b-5p, hsa-miR-580-5p, hsa-miR-34b-3p, hsa-miR-5000-5p, hsa-miR-125b-2-3p,
hsa-miR-4651, hsa-miR-330-5p, hsa-miR-4500, hsa-miR-3191-3p, hsa-miR-6733-5p, hsa-miR-199a-5p, hsa-miR-323a-3p, hsa-miR-202-3p, hsa-miR-452-5p, hsa-miR-8077, hsa-miR-4284, hsa-miR-3666, hsa-miR-4480, hsa-miR-372-3p, hsa-miR-25-3p, hsa-miR-6766-5p, hsa-miR-3689d, hsa-miR-1827, hsa-miR-410-3p, hsa-miR-5195-5p, hsa-miR-371a-3p, hsa-miR-301a-5p, hsa-miR-342-3p, hsa-miR-8067, hsa-miR-7150,
hsa-miR-4722-5p, hsa-miR-92a-3p, hsa-miR-6842-5p, hsa-miR-3617-5p, hsa-miR-221-3p, hsa-miR-1257, hsa-miR-539-3p, hsa-miR-23b-3p, hsa-miR-5704, hsa-miR-6884-5p, hsa-miR-592, hsa-miR-448, hsa-miR-6086, hsa-miR-496, hsa-miR-3682-5p, hsa-miR-4305, hsa-miR-596, hsa-miR-7159-5p, hsa-miR-302a-3p, hsa-miR-4252, hsa-miR-597-5p, hsa-miR-6739-5p, hsa-let-7f-5p, hsa-miR-885-3p, hsa-miR-497-5p,
hsa-miR-4475, hsa-miR-5688, hsa-miR-4282, hsa-miR-3620-3p, hsa-miR-3140-5p, hsa-miR-30c-5p, hsa-miR-3191-5p, hsa-miR-32-5p, hsa-miR-148b-3p, hsa-miR-504-5p, hsa-miR-182-5p, hsa-miR-4745-5p, hsa-miR-34b-5p, hsa-miR-590-3p, hsa-miR-609, hsa-miR-485-5p, hsa-miR-3913-3p, hsa-miR-181d-5p, hsa-miR-4499, hsa-miR-1185-5p, hsa-miR-4659b-3p, hsa-miR-8085, hsa-miR-620, hsa-miR-375-3p, hsa-miR-20b-5p,
hsa-miR-548f-3p, hsa-miR-15a-3p, hsa-miR-548au-3p, hsa-miR-143-3p, hsa-miR-5011-5p, hsa-miR-630, hsa-miR-146a-5p, hsa-miR-3163, hsa-miR-98-5p, hsa-miR-5187-3p, hsa-miR-204-5p, hsa-miR-7703, hsa-miR-517-5p, hsa-miR-6788-5p, hsa-miR-421, hsa-miR-4695-5p, hsa-miR-4777-5p, hsa-miR-6776-3p, hsa-miR-329-5p, hsa-miR-1277-5p, hsa-miR-4524a-5p, hsa-miR-29b-3p, hsa-miR-6732-5p, hsa-miR-5582-3p, hsa-miR-6765-3p,
hsa-miR-202-5p, hsa-miR-200c-3p, hsa-miR-922, hsa-miR-519d-3p, hsa-miR-6504-3p, hsa-miR-6808-5p, hsa-miR-29c-3p, hsa-miR-19a-3p, hsa-miR-8065, hsa-miR-337-3p, hsa-miR-548at-5p, hsa-miR-16-2-3p, hsa-miR-197-3p, hsa-miR-215-5p, hsa-miR-130a-3p, hsa-miR-646, hsa-miR-1238-5p, hsa-miR-326, hsa-miR-7151-3p, hsa-miR-302a-5p, hsa-miR-1246, hsa-miR-4652-5p, hsa-miR-629-3p, hsa-miR-186-5p, hsa-miR-6500-3p,
hsa-miR-106b-5p, hsa-miR-455-3p, hsa-miR-4496, hsa-miR-520e-3p, hsa-miR-30d-5p, hsa-miR-4319, hsa-miR-7160-5p, hsa-miR-15b-5p, hsa-miR-4697-3p, hsa-miR-8068, hsa-miR-34a-3p, hsa-miR-4524a-3p, hsa-miR-4653-5p, hsa-miR-367-3p, hsa-miR-15a-5p, hsa-miR-30c-2-3p, hsa-miR-450b-5p, hsa-miR-744-3p, hsa-miR-141-3p, hsa-miR-5682, hsa-miR-203a-3p, hsa-miR-3064-3p, hsa-miR-4424, hsa-miR-1272, hsa-miR-19a-5p,
hsa-miR-555, hsa-miR-363-3p, hsa-miR-4295, hsa-miR-5010-3p, hsa-miR-331-3p, hsa-miR-1271-5p, hsa-miR-6847-5p, hsa-miR-181a-5p, hsa-miR-548a-3p, hsa-miR-548n, hsa-miR-148a-3p, hsa-miR-433-5p, hsa-miR-106a-3p, hsa-miR-545-3p, hsa-miR-526b-3p, hsa-miR-302d-3p, hsa-miR-7110-5p, hsa-miR-888-3p, hsa-miR-6513-3p, hsa-miR-522-3p, hsa-miR-200a-3p, hsa-miR-4758-5p, hsa-miR-4791, hsa-miR-216b-3p, hsa-miR-362-3p,
hsa-miR-199b-5p, hsa-miR-1-3p, hsa-miR-329-3p, hsa-miR-3161, hsa-miR-4304, hsa-miR-218-5p, hsa-miR-608, hsa-miR-3662, hsa-miR-935, hsa-miR-130b-3p, hsa-miR-7849-3p, hsa-miR-6731-5p, hsa-miR-205-5p, hsa-miR-96-5p, hsa-miR-769-3p, hsa-miR-6769b-5p, hsa-miR-6736-5p, hsa-miR-519c-3p, hsa-miR-5088-5p, hsa-miR-6746-5p, hsa-miR-519a-3p, hsa-miR-3201, hsa-miR-520a-3p, hsa-miR-6745, hsa-miR-17-5p,
hsa-miR-449b-5p, hsa-miR-184, hsa-miR-767-5p, hsa-miR-6858-5p, hsa-miR-664a-5p, hsa-miR-4294, hsa-miR-6855-3p, hsa-miR-4524b-5p, hsa-miR-548az-3p, hsa-miR-16-1-3p, hsa-miR-500b-5p, hsa-miR-3614-5p, hsa-miR-6862-5p, hsa-miR-4476, hsa-miR-330-3p, hsa-miR-6878-5p, hsa-miR-222-3p, hsa-miR-580-3p, hsa-miR-4717-5p, hsa-miR-1225-3p, hsa-miR-4999-3p, hsa-miR-377-5p, hsa-miR-6835-3p, hsa-miR-3144-5p, hsa-miR-5196-3p,
hsa-miR-4755-5p, hsa-miR-708-5p, hsa-miR-3117-5p, hsa-miR-365a-3p, hsa-miR-7162-3p, hsa-miR-301b-3p, hsa-miR-624-3p, hsa-miR-210-3p, hsa-miR-1179, hsa-miR-3153, hsa-miR-4694-5p, hsa-miR-543, hsa-miR-7844-5p, hsa-miR-548c-3p, hsa-miR-6805-3p, hsa-miR-4316, hsa-miR-5585-5p, hsa-miR-24-3p, hsa-miR-1289, hsa-miR-3680-3p, hsa-miR-4667-5p, hsa-miR-135a-5p, hsa-miR-4465, hsa-miR-4797-5p, hsa-miR-129-5p,
hsa-miR-1228-3p, hsa-miR-340-5p, hsa-miR-641, hsa-miR-5197-5p, hsa-miR-122-5p, hsa-miR-4710, hsa-miR-6875-3p, hsa-miR-214-3p, hsa-miR-141-5p, hsa-miR-4670-3p, hsa-miR-450b-3p, hsa-miR-1251-3p, hsa-miR-454-3p, hsa-miR-195-3p, hsa-miR-5697, hsa-miR-4494, hsa-miR-548e-3p, hsa-miR-376c-3p, hsa-miR-6871-3p, hsa-miR-4478, hsa-miR-92b-3p, hsa-miR-6134, hsa-miR-302e, hsa-miR-1284, hsa-miR-3133,
hsa-miR-4649-3p, hsa-miR-4457, hsa-miR-181b-5p, hsa-miR-4253, hsa-miR-1233-5p, hsa-let-7a-5p, hsa-miR-338-3p, hsa-miR-6778-5p, hsa-miR-3605-5p, hsa-let-7c-3p, hsa-miR-4715-3p, hsa-miR-124-3p, hsa-miR-139-5p, hsa-miR-146a-3p, hsa-let-7c-5p, hsa-miR-4683, hsa-miR-4506, hsa-miR-26a-1-3p, hsa-miR-1262, hsa-miR-373-3p, hsa-miR-3976, hsa-miR-7855-5p, hsa-miR-6810-5p, hsa-miR-6730-3p, hsa-miR-6893-5p,
hsa-miR-1252-3p, hsa-miR-4756-5p, hsa-miR-583, hsa-miR-505-3p, hsa-miR-1224-5p, hsa-miR-19b-3p, hsa-miR-4680-3p, hsa-miR-520d-3p, hsa-miR-224-5p, hsa-miR-362-5p, hsa-miR-224-3p, hsa-miR-519b-3p, hsa-miR-24-2-5p, hsa-miR-200b-3p, hsa-miR-5684, hsa-miR-302c-3p, hsa-miR-187-3p, hsa-miR-4659a-3p, hsa-miR-4513, hsa-miR-6748-5p, hsa-miR-3174, hsa-miR-20a-5p, hsa-miR-197-5p, hsa-miR-3941, hsa-miR-5002-5p,
hsa-miR-3915, hsa-miR-18a-5p, hsa-miR-557, hsa-miR-761, hsa-miR-520c-3p, hsa-miR-6516-5p, hsa-miR-3120-3p, hsa-let-7e-5p, hsa-miR-507, hsa-miR-6756-5p, hsa-miR-3149, hsa-miR-3115

microRNA set: extrinsic apoptotic signaling pathway via death domain receptors (GO:0008625)
